GO term: all-trans retinoic acid 3,4-desaturase activity
Species: Homo sapiens
Database: Gene Ontology annotations
Description: Catalysis of the reaction: all-trans-retinoic acid + 2 H+ + O2 + 2 reduced [adrenodoxin] = all-trans-3,4-didehydro retinoic acid + 2 H2O + 2 oxidized [adrenodoxin].
Identifier: GO:0061898
Parent terms: is a oxidoreductase activity, acting on paired donors, with incorporation or reduction of molecular oxygen
Aspect: molecular function
Evidence codes: IBA biological aspect of ancestor; IDA direct assay

Genes annotated directly (1):
- CYP27C1 (cytochrome P450 family 27 subfamily C member 1): enables, IDA PMID:27059013; IBA
